Organism: Sus scrofa
Source: Gene Ontology annotations
Aspect: biological process
Evidence codes: IEA electronic annotation

Genes annotated directly (3):
- IL23A (interleukin 23 subunit alpha): involved in, IEA
- IL18 (interleukin 18): involved in, IEA
- IL12B (interleukin 12B): involved in, IEA

GO term: positive regulation of natural killer cell proliferation
Any process that activates or increases the frequency, rate or extent of natural killer cell proliferation.
Identifier: GO:0032819
Synonyms: positive regulation of NK cell proliferation; up regulation of natural killer cell proliferation; up-regulation of natural killer cell proliferation; upregulation of natural killer cell proliferation
Parent terms: is a positive regulation of natural killer cell activation; is a regulation of natural killer cell proliferation; is a positive regulation of lymphocyte proliferation
Regulates: positively regulates natural killer cell proliferation
